Organism: Homo sapiens
Source: miEAA, miRTarBase mature

microRNAs (15):
- hsa-miR-5010-3p
- hsa-miR-3650
- hsa-miR-15b-5p
- hsa-miR-4715-5p
- hsa-miR-5008-3p
- hsa-miR-2116-3p
- hsa-miR-4693-5p
- hsa-miR-6737-3p
- hsa-miR-4259
- hsa-miR-7157-3p
- hsa-miR-4318
- hsa-miR-4703-3p
- hsa-miR-892a
- hsa-miR-4711-3p
- hsa-miR-4713-5p

microRNA set: AP4S1
